# presynapse assembly

Organism: Homo sapiens
Source: Gene Ontology annotations
Aspect: biological process
Evidence codes: IDA direct assay; IEA electronic annotation; IMP mutant phenotype; TAS traceable author statement

The aggregation, arrangement and bonding together of a set of components to form a presynapse.

Genes annotated directly (14):
- CADM1 (cell adhesion molecule 1): involved in, IEA
- CNTN5 (contactin 5): involved in, IEA
- DVL1 (dishevelled segment polarity protein 1): involved in, TAS PMID:24449494; IEA
- EFNB2 (ephrin B2): involved in, IEA
- FZD1 (frizzled class receptor 1): involved in, TAS PMID:24449494
- NLGN1 (neuroligin 1): involved in, TAS PMID:21838267; IEA
- NLGN2 (neuroligin 2): involved in, TAS PMID:21838267; IEA
- NLGN3 (neuroligin 3): involved in, TAS PMID:21838267; IEA
- NLGN4X (neuroligin 4 X-linked): involved in, TAS PMID:21838267; IEA
- NLGN4Y (neuroligin 4 Y-linked): involved in, TAS PMID:21838267; IEA
- PTPRD (protein tyrosine phosphatase receptor type D): involved in, IDA (occurs in glutamatergic synapse; occurs in hippocampal formation) PMID:21926414; IMP (occurs in glutamatergic synapse; occurs in hippocampal formation) PMID:21926414; IEA
- WNT3A (Wnt family member 3A): involved in, TAS PMID:24449494
- WNT5A (Wnt family member 5A): involved in, TAS PMID:24449494
- WNT7A (Wnt family member 7A): involved in, TAS (occurs in cerebellum) PMID:24449494

Further genes annotated to more specific terms (7):
- BSN (bassoon presynaptic cytomatrix protein)
- IL1RAPL1 (interleukin 1 receptor accessory protein like 1)
- LRP4 (LDL receptor related protein 4)
- NRXN1 (neurexin 1)
- PCDH17 (protocadherin 17)
- PCLO (piccolo presynaptic cytomatrix protein)
- PTEN (phosphatase and tensin homolog)

Identifier: GO:0099054
Synonyms: presynapse biogenesis; presynaptic terminal assembly
Parent terms: is a cellular component assembly; is a presynapse organization; part of synapse assembly
Child terms with annotated genes: presynaptic membrane assembly (9); presynaptic active zone assembly (3)
